AGTRAP
Homo sapiens, miEAA, NPInter mature

microRNAs (2):
- hsa-miR-125a-3p
- hsa-miR-155-3p
